regulation of synaptic transmission, cholinergic
Drosophila melanogaster, Gene Ontology annotations

Any process that modulates the frequency, rate or extent of cholinergic synaptic transmission, the process of communication from a neuron to another neuron across a synapse using the neurotransmitter acetylcholine.

Identifier: GO:0032222
Parent terms: is a modulation of chemical synaptic transmission
Regulates: regulates synaptic transmission, cholinergic
Child terms with annotated genes: negative regulation of synaptic transmission, cholinergic (1); positive regulation of synaptic transmission, cholinergic (3)
Aspect: biological process
Evidence codes: IEA electronic annotation; IMP mutant phenotype

Genes annotated directly (2):
- mir-1017 (mir-1017 stem loop): involved in, IMP PMID:38048325
- qvr (quiver): involved in, IMP PMID:20010822; IEA

Genes annotated directly: involved in, IEA (16):
- crim (crimpled)
- CG6329 (uncharacterized protein)
- CG31675 (uncharacterized protein)
- CG7781 (uncharacterized protein)
- CG6583 (uncharacterized protein)
- crok (crooked)
- CG14275 (uncharacterized protein)
- bou (boudin)
- CG9338 (uncharacterized protein)
- CG14401 (uncharacterized protein)
- CG31676 (uncharacterized protein)
- atilla (atilla)
- rtv (retroactive)
- CG8501 (uncharacterized protein)
- bero (belly roll)
- witty (without maturity)

Further genes annotated to more specific terms (4):
na, SLC22A, Smn, stas
